# Kinome_2917

Organism: Homo sapiens
Source: DSigDB
Evidence: kinase inhibitor profiling, Roche panel

Targets (2):
- CHEK1 (checkpoint kinase 1): Ki 3.98107 nM
- RPS6KA3 (ribosomal protein S6 kinase A3): Ki 7.94328 nM
